Disease: Griscelli syndrome type 3
Species: Homo sapiens
Database: Alliance of Genome Resources disease annotations
Description: A Griscelli syndrome characterized by isolated silvery gray sheen of the hair and hypopigmentation of the skin that has material basis in mutation in the MLPH or MYO5A genes.
Identifier: DOID:0060834
Synonyms: Griscelli-Prunieras syndrome type 3; Griscelli-Pruniéras syndrome type 3; GS3; Hypomelanosis with no immunologic or neurologic manifestations; MLPH-RELATED CONDITION
Parent terms: is a Griscelli syndrome
Evidence codes: IAGP association of genotype and phenotype

Associated genes (1):
- MLPH (melanophilin): implicated, IAGP
